proteasome binding (GO:0070628)
Caenorhabditis elegans, WormEnrichr library Coexpression Predicted GO Molecular Function 2018

Set type: genes predicted for the term from their co-expression with genes already linked to it

Genes (114):
ppw-1, lex-1, parg-1, rad-51, rpn-10, snpc-1.2, ced-3, chl-1, ima-2, cdc-48.1, wdr-4, pbs-3, rme-2, rpt-6, pbs-6, hmg-12, sucl-2, mct-5, ife-3, cdc-48.2, eif-2A, gla-3, C17G10.1, zyg-9, app-1,
F55A11.4, pas-7, pgap-1, tba-2, dut-1, pas-4, mut-7, pold-1, exo-3, polh-1, msh-6, pbs-1, par-4, imb-3, prg-1, tat-3, rpt-3, hda-10, wago-1, zyg-12, samp-1, npp-14, T16G12.6, puf-8, wrn-1,
cye-1, gld-3, kca-1, glp-1, C27D9.1, rga-3, pam-1, pbs-5, rpt-1, skih-2, rnp-8, eif-3.D, drp-1, parp-1, wee-1.3, npp-10, csr-1, tars-1, msh-2, cgh-1, sep-1, mrp-7, rpn-1, tdpt-1, him-3,
uba-2, dna-2, puf-3, cpb-1, prde-1, spe-44, such-1, tbb-1, C56A3.8, cpb-3, rpt-5, xpf-1, ari-1.4, hira-1, cas-2, mre-11, xpb-1, tbc-2, asb-1, metl-1, mex-1, uba-1, rpn-2, mex-5, rpt-2,
prmt-1, npp-9, K12D12.5, zipt-7.1, sdha-2, cul-3, cdc-25.1, Y57A10A.31, gld-1, ufd-3, tbcd-1, glh-3, ythc-2, ife-1
